Organism: Homo sapiens
Source: ChEA3 tissue library, prostate
Content: genes co-expressed with the factor in samples of this tissue

Co-expressed genes (300):
CA5A, SAG, C5AR2, TSLIG3C, RP5-1000K24.2, KIF6, CACNG8, SLC7A14, ZNF383, LRRC57, NANOG, USHBP1, P2RX5-TAX1BP3, CACNA1A, ZBTB8B, ZNF713, SLC24A4, RP11-286N22.8, TRIM73, NIBAN3, IL12RB1, ZNF665, SLC4A8, MYO15A, ATCAY,
MEFV, MORN3, ZNF554, RPS6KA5, CSF2RA, TMEM266, ZBTB8A, FAM227A, CTCFL, RP11-307A17.2, MTO1, ZNF347, ZNF850, CYB5R5, ZC3H12D, ZNF200, HYKK, WDR31, TCF23, TRIM72, CFAP97D1, CCDC30, LRRC74B, TCEANC2, RP11-111M22.2,
ZNF382, ZNF556, SLC35E3, ANKS4B, CHST6, TMEM213, IKZF3, RAD51D, SPN, KIAA2012, ZNF8, ZNF568, BCAS4, KIR3DX1, TMEM116, ZNF793, ZNF557, GABPB2, TAF8, HINFP, MRPS17P1, AP4S1, TSPAN10, ACBD7, PTGES3L,
SLC14A2, ZNF527, NMNAT1, OLA1P3, SLC1A6, LIN28A, AC156455.2, SLC27A5, HCAR1, MCF2L2, PDE6A, FOXL2NB, KLHL6, ZNF169, TLCD2, ALG11, ZNF674, RNFT2, C2orf81, ZNF490, PCDHA4, TRMT9B, ABRAXAS1, CFAP221, PGBD4,
LRRD1, WHAMMP3, ALG14, DRC8, CRX, RDH16, OPA3, ZNF70, TOGARAM2, FCAR, FAM221A, SCN3B, C4orf36, NUGGC, LRRC2, ZNF19, GEMIN6, PAAF1, ARL10, OR7D2, ZNF208, CHST12, PLA2G4C, ZNF670-ZNF695, HELB,
DNAL1, SLC60A2, ZNF426, AL023806.1, ZNF611, ZBTB25, ORAI2, ASPA, DHODH, CTC-281F24.3, XKR4, GADL1, GLIPR1L2, CPT1C, RP11-153M7.3, TTC7B, SLFN12L, IDO2, PCDHB1, NKAP, TMEM105, ABCA9, IZUMO1, ZNF506, CRYBB2P1,
RNF125, ZSCAN5A, KLHL33, EYS, ZFP14, ZNF333, TCAF2, SSTR2, ABHD12B, GNRHR2, UPB1, SPP2, C5AR1, RP11-74M13.4, C12orf60, ZNF774, ZNF843, RP11-10O17.1, CD3G, NOS1, LRMDA, ZNF788P, ITK, TMEM192, ZNF396,
CHRNA7, ZNF445, TEX9, ABCC9, IYD, PDE4C, SLC9A4, RP11-455G16.1, PPP5D1P, ZNF431, GPR137C, MYLK3, SLC52A1, METTL2B, ZNF519, C12orf76, EFCAB6, ZNF675, KLF8, CATSPERG, CCR4, CFAP92, SHC4, ZNF430, RBM22P2,
KLRD1, GYG2P1, RPH3A, ZKSCAN3, DISP2, DCDC1, SCRG1, SCLY, RILPL2, DAPK2, ZC3H11D, RPP14, LAIR1, C4BPB, DLEU1, IZUMO2, RP11-586D19.1, RILPL1, TIPE1, EFCAB11, DPY19L2P2, ODF2L, HERC2P8, AP1M1, TFAP4,
WTIP, GPALPP1, OPRD1, NPAP1, AC008132.13, AC073065.3, MGAT4C, ZNF234, TMEM236, TMEM67, STK33, WHAMMP2, NECTIN4-AS1, HERC2P5, CMSS1, SLC26A8, ZNF470, KCNA7, KCNV1, DNAAF1, ZNF283, ATP10B, TPH2, DRAXIN, C8orf34,
ZNF660, SPIRE2, GALR1, CEP89, PKD1L2, ACKR2, CCDC122, NPFFR1, CCDC157, ATP1A4, GPR82, TMC2, SLC25A45, EPPIN, STRC, ZDHHC15, PGM5P2, SLC28A2, SEPTIN7P2, RP11-308D16.2, CAPS2, BCL2L14, CORIN, NLRP12, TMEM78,
FAM228B, ABCB5, TNFRSF9, C2orf92, PABIR3, P2RX4, CCL28, SPATA6L, ADGRD2, CASP10, PARP15, ZNF829, TMEM45A, ZNF225, ZNF321P, CFAP74, ZNF766, SFI1, MED9, NTRK3, ORC4, AGO3, RASGRP3, A1BG, KIAA1328

Transcription factor: ZNF101 (zinc finger protein 101)
